Gene list: muscle system
Species: Drosophila melanogaster
Database: FlyEnrichr library Anatomy GeneRIF
Set type: genes linked to the term through PubMed papers that mention both

Genes (11):
- exex (extra-extra)
- wg (wingless)
- up (upheld)
- Delta (delta)
- Sidpn (similar to Deadpan)
- beat-Ia (beaten path Ia)
- FRG1 (FSHD region gene 1)
- 192347
- Sod2 (Superoxide dismutase 2 (Mn))
- N (Notch)
- mir-9a (mir-9a stem loop)
